# short nasal bridge

Organism: Mus musculus
Source: Mouse Genome Informatics, Mammalian Phenotype annotations of single-gene genotypes

reduced length of the saddle-shaped area that includes the nasal root and the lateral aspects of the nose; it lies between the glabella and the inferior boundary of the nasal bone, and extends laterally to the inner canthi

Genes whose perturbation gives this phenotype (1):
- Hras (Hras proto-oncogene, GTPase): Hras<tm2Xbr>/Hras<tm2Xbr> PMID:18483625

Identifier: MP:0030036
Synonyms: decreased nasal bridge length; reduced nasal bridge length; shortened nasal bridge
Parent terms: is a small nasal bridge
